TMX2-CTNND1 (Homo sapiens): relations recorded in curated interaction databases

TMX2-CTNND1 interacts with TRIM25 (BioGRID) [PMID 29117863].